Gene set: Cowpox virus CPXV203 protein (gene: CPXV203 CDS)
Species: Homo sapiens
Database: Enrichr library Virus-Host PPI P-HIPSTer 2020
Set type: human proteins that interact, or are predicted to interact, with a virus or viral protein
Resource: http://phipster.org/

Genes (43):
MICA, HLA-DOA, HLA-DRB5, HLA-H, YWHAE, FN1, HLA-C, ARHGEF4, VCAM1, YWHAH, TAPBP, HLA-DOB, SFN, ULBP2, TAPBPL, RAET1G, STAT1, HLA-DQA2, ELAVL1, YWHAQ, B2M, HLA-DPA1, APP, YWHAZ, YWHAB,
CD1C, SRC, ULBP1, NCR3LG1, CD8A, HLA-A, HLA-G, HLA-B, HLA-DRA, RAET1L, HLA-DQA1, HLA-DMA, YWHAG, ARRB2, TUBB, GRB2, STAT3, HLA-DRB1
